response to chemical
Homo sapiens, Harmonizome dataset GO Biological Process Annotations 2015

Any process that results in a change in state or activity of a cell or an organism (in terms of movement, secretion, enzyme production, gene expression, etc.) as a result of a chemical stimulus. (Gene Ontology, GO_0042221)

Link: http://amigo.geneontology.org/amigo/term/GO:0042221
Set type: biological process

Genes (1976):
ZNF580, CDH3, AMPD1, STING1, ADCYAP1, TXNRD2, KLF9, HTR2C, RAD51, CERS1, SLC8A1, RFC3, PSPH, BMP2, TXNDC2, ETV5, PDCD7, PPAT, STAT3, UGT1A5, CRIPTO, HPN, GNRH1, IL10, RELB,
OGG1, MAGI2, NLRP12, COL1A1, TRPC1, ABCC6, TNFRSF21, PLSCR3, HRG, CDO1, GGH, AQP1, SRP72, CYP1A2, AKR1C4, GNG7, PRKACB, MT1B, FABP1, HTR1B, TUB, HOXA2, SCAP, PELP1, FZD10,
ABCC1, UBB, PTPRN, BHMT, PTGIS, TNFRSF11B, FKBP1B, ABCA3, CTSL, F7, AQP4, RPS6KA3, IFNB1, RAB31, CD68, IRAK2, MSX1, RAB8A, CYB5R4, RPS6KB1, RNF14, SPP1, MAP4K3, SLC6A19, TGFB3,
CASQ1, IFNG, SLC25A24, ACVRL1, GCKR, GJD3, MT2A, ID2, CLIC4, PARK7, BLMH, UGT3A1, UGT1A1, IMPDH2, SMAD5, PRKACA, KCNMB4, BMP7, CYCS, MLXIPL, MYDGF, RAB8B, QRFPR, MMP15, HSPB7,
TMBIM6, HCRTR1, PNPT1, DAB2, MX2, RAB10, XBP1, TRAFD1, TMEM100, UQCRC1, OXCT1, DHODH, STK11, DAB2IP, ABCC2, STMN2, DNMT1, ATG7, TFAP2A, UROS, ATP13A2, SPHK1, UBA52, RBM11, BCR,
GPX1, PRKD2, FBN1, ERN1, HSPA2, TRIM24, NCOA2, ADSS2, BTG2, OSBPL7, NR2F2, LAMTOR1, SLC25A23, CA2, SERPINE1, AVPR2, RUNX2, TGFB2, EGR2, WNT8B, PXN, RASA4, IFNE, CCL28, STRN3,
PITX2, DNAJB1, HCN4, ANG, IL13, SUPT5H, ISG15, CPEB4, HID1, PGAM2, CDKN1A, HCN2, RNF149, TRIM16, S100A16, NFKBIL1, MRC1, TRH, HDAC5, GH1, FOXF1, FOS, FOSL2, FOXA1, SMO,
PLOD3, STAT5A, GAL, DAG1, CASP1, ENO3, LPL, MGST1, CXCL16, MYC, GNG5, EPB41L5, MALT1, LIMS1, GNA12, TAF2, GLI2, CLCA1, TRIM63, CREM, PER1, PTCH1, BST2, CCL5, PCSK9,
LAMTOR5, CYP26A1, WNT8A, XRCC5, MPST, C2CD5, KEAP1, STAT5B, TXNDC8, ETS1, LCK, CTSV, KMT2D, IL1B, SRR, ADRA1A, IGFBP5, C5AR1, KRT8, ACVR2B, IGF2, FOSL1, TXNIP, LTK, VASN,
SNCG, AIM2, GDAP1, RHBDD3, SLAMF8, CAPN3, FGG, NFIL3, CACNA1H, CDH1, LMNA, EDNRA, AQP3, GRIN2A, DGAT2, DPYSL2, GABRG2, AVP, ARNT, IFNA14, WNT9B, LYN, ALOX5AP, DTYMK, RBBP5,
GNPAT, TAF9, CYP17A1, IL6R, ASIC2, NPPA, PPBP, KAT5, DDX1, TP53, SLC6A14, RERG, EPO, HDAC9, F2R, CCNO, APOA2, GATA1, ANK2, CASR, CXCL8, ASH2L, CCL2, HTR3A, INSIG2,
DDX3X, SCN11A, HSF1, P2RX7, IRF8, FLT3, RRAGD, ATXN3L, DGKQ, RGS9, CCL21, ACER1, GHR, CHUK, GIPR, ADIPOQ, WWOX, LRP6, P2RY11, INHBB, TMF1, PAX8, GHRH, DCSTAMP, UBR1,
HERPUD1, ACR, APRT, CSF2RA, STXBP3, GJB2, AREG, NHERF4, NQO1, CCDC62, ADIRF, PCGF2, ABCG5, PPP2CA, SCAMP3, PPOX, WNT9A, DAB1, HLA-DPA1, CCNB1, BCAS3, HP1BP3, PACRG, SHH, GATM,
ZFAND2A, IBSP, CUX2, SERPINH1, INSR, MAP2K6, FFAR4, HSP90AB1, GATA6, HAX1, HCN3, PHB1, APOD, CYP11B1, SCN5A, CDK4, BRINP3, KCNC2, MAPK8, SLC11A1, EIF2B2, MAPK7, TRAF2, TMEM129, NEDD4L,
FFAR2, KIDINS220, HDAC4, KMT2E, IGF2R, PID1, POU3F2, BDH1, TSHB, PDCD10, YBX3, EDN1, RAD54L, RHOB, PYCARD, FXN, YTHDC2, BTK, PTPRK, NLRP3, CXCL5, HIF1A, IQGAP3, SLC8A3, ATIC,
VN1R5, KRT10, GSK3B, MBP, UGT2B11, AKR1C1, SRP54, SCARB1, ROMO1, CTSC, CTSB, RNLS, CAPN10, ADAR, MTA1, UGT1A10, COL5A2, AGL, CAMK2B, KCNJ11, SOD1, ABTB2, MANF, UGT1A8, EPM2AIP1,
IL1R1, GCM2, RUNX1, IRF3, TNNT2, EGR1, CAPN2, AXIN1, CLDN4, SMYD3, TIPARP, HNMT, GNAS, LIG4, VGF, CITED4, P2RX2, CXCL13, SDF4, KLHL20, GCNT1, XRCC3, TBX1, CARM1, REN,
MT1F, ITPR2, NFATC2, IFNA21, NOX1, IL1RN, SLIT2, NAMPT, NPNT, EDEM3, UGT2B17, EGLN1, TACR3, CPN1, GNB4, RPP21, HSPB1, MYOG, FBP1, BMP6, IDI1, SKIL, STC2, TJP1, ATXN3,
AXIN2, ANXA7, LGALS1, TMEM102, EIF2B1, CD180, HADH, TACR1, ADAM17, SFRP4, DSTYK, FFAR1, NTRK3, KDR, TNIP3, SS18, NUPR1, ACSL3, FKBP1A, ABCA2, SLC22A12, EDNRB, NDRG1, BRAF, LEF1,
URI1, ITPR3, BTRC, NTRK2, XAF1, GNGT1, SLC10A3, TGFB1, ADCY7, FEZ1, ADIPOR2, S100A8, SLC6A3, APOBEC1, CITED1, SRC, LBP, NR3C1, PPARGC1B, MB, GBA1, ACSL6, OSMR, WNT3, SLC29A1,
PAQR8, DNMT3B, RPN2, LCN2, ADCY3, PAX6, CCN2, SERPINF2, P2RX3, HMGCL, GFI1, MEST, LILRB1, PDGFD, UGT1A7, CASP3, TRIM32, MAOB, QDPR, DYNAP, PDE4D, ADCY4, PFAS, ADCY9, NFE2L2,
COL4A2, CEBPA, DUSP1, ALDH3A1, RET, IFNAR2, WNT10B, HOXB13, DRD4, CSF2, CUL2, FZD1, SOX5, ACO1, GPX7, DUSP10, ATP1A2, RBP4, ECT2, DMTN, ATRX, KLF2, DERL1, ATF1, RRAGA,
UCP3, UTS2R, DPEP1, GBP6, ACAP2, NOD2, MMP19, CD27, GCG, NCOA1, CCL11, ANXA11, GSS, GPX2, CYP7A1, ATP7A, ITGB1, GNB1, NEUROD2, EIF2AK2, ARSB, KLF1, ZNF35, APLP1, PLK3,
DEFB1, OXR1, SERPINA7, AKAP6, PTGER4, MT1A, UGT2B28, SCN2B, IFIT2, UBQLN1, ACACB, GABRB1, SSTR3, ADCY5, PLA2G4F, PMAIP1, CRIP1, SOCS1, PFKFB2, GAPDH, GUCY2C, BDKRB1, NKX3-1, EGLN2, UBD,
PTGER1, SCN9A, MNAT1, STX2, NPFFR1, ZACN, LRP8, IRAK3, PINK1, GAREM1, GCLC, SOX2, MED1, SSTR5, PDGFC, CTPS1, GCH1, VAV3, PAQR7, PEF1, TNFAIP3, OXT, GIP, SPINK4, ACAT1,
MYB, SMAD1, ANGPT4, RORC, CORO1A, BAK1, PIK3R2, GPX8, PIK3C3, UMOD, TH, MAP2K5, CTSG, GSTO2, MT3, PPP5C, ADRA1B, RXRG, SLC6A12, EEF1A1, CCND1, SFTPC, RHBDD1, ALAD, TPH2,
TPM1, ITGA6, MMP7, UBE2D2, HYOU1, CARF, WNT2, CMPK2, GPR22, PDCD6, OPRM1, HMGB2, P2RX1, GNG4, BECN1, UGT2B10, SLC25A12, GSTM2, TLR4, ABL1, FBXO32, FSTL3, CALR, CAD, DRD1,
CACNA1G, KCNMA1, ADCYAP1R1, SSH1, NKX6-1, CD58, GSTP1, IFNA16, APTX, ASNS, TBX21, GCGR, FGFR4, CPS1, SDC1, KRT14, GPX4, GLYAT, HMGCR, CALCA, CCNA2, UBR2, USF1, ARG1, TXNL1,
IFIT3, NPPC, P2RX4, KLF11, FZD5, ASCL1, TIRAP, TRIB3, B2M, AGTR2, ABCB4, IFNA17, SERPINC1, NDUFS4, IFIT1, MT1E, DHFR, TMEM161A, CREBBP, ANK3, CPOX, MDM2, AGRP, IL22, PTK6,
MICB, SEC61A1, NOS2, PCK2, MDM4, SIK2, STAT6, GAS6, EMX2, PSMB2, TRIML2, WAPL, UGT2B15, TOR1B, BAX, VN1R4, GATA3, HLCS, OSER1, RIGI, CXCL6, UCN3, TMEM145, LEP, IFITM2,
PLIN2, NEDD8, SOX4, CACTIN, PTGER3, EIF4EBP1, VRK2, SLC26A3, SNRPN, RPH3AL, KLF10, TXN2, PPP1R9B, UPRT, ZNF236, ADH5, NEDD4, GPR173, PLAT, YY1, FFAR3, TIMP3, DNAJB5, OCSTAMP, NFATC4,
WNT4, KCNK4, MCM2, DUOX2, TIMP2, IFNA8, IFITM3, CES1, KLF15, ADCY6, IL4R, EN1, TSC1, MDK, SORT1, KCNA1, TENT4A, MCM7, GCK, CCKAR, PIK3R1, NPR2, OXTR, CPT1A, APOB,
RFTN1, UGT1A4, GSTO1, CCR4, GRIK4, CSF1R, TERT, TLR2, MTOR, TBC1D7, EIF2B3, SATB2, OPRD1, HSD17B2, ADCY2, PMVK, PLCG2, UBE2D1, CEBPB, PKLR, TP53INP1, HADHA, SOX9, TTPA, NRF1,
TTN, AVPR1A, EGLN3, HNF1B, ZEB1, NTRK1, AARS1, MT1G, CYP2E1, IKBKB, PRKCI, BSG, TNFSF10, LIFR, TRDMT1, JUN, IRS1, IGF1R, TULP4, UCK2, UGT1A6, KCNMB3, SNAI2, FAM162A, GSN,
CDKN1B, UBC, GNAT3, HTRA2, SLC27A4, GDI1, SLC30A8, SNW1, ACTR3, IL24, RXRB, GALP, FABP4, SEMA3C, CLEC3B, IFNA4, NFKB2, XPA, IL12B, BCAR3, RBM4, RUVBL2, CREBRF, NANOG, P4HB,
HEYL, HYAL3, ENPP1, MT1M, VIL1, CSAG3, ATR, WT1, FYN, STK26, IHH, GLI3, PMS2, SSC5D, IFNLR1, MT1H, HSPB2, BLK, TICAM1, NFATC3, IQGAP1, CNP, E2F1, GPR83, GAD2,
SIGLEC15, PRKAR2A, NFE2L1, TFRC, TRPC3, FMO1, WDTC1, CCR5, HSP90AA1, CER1, GNG2, CTNNB1, ST3GAL6, ABCG8, IL3RA, ACER2, PPP2CB, AIF1, GDF2, RAMP3, UBE2B, ABAT, BRINP1, CA4, DENND4C,
MAX, PSAP, ADH6, CACYBP, SIPA1, GSR, GRIN2B, RAB13, STUB1, GLUL, RASGRP2, ALDOC, DNAJC4, CYBRD1, ACSL4, YWHAG, PDE2A, BCAR1, TERF1, RPL13A, RAD52, BCL10, COL6A1, TYMS, IFNA6,
MAPK9, CAMP, HTT, EGR4, TIE1, PAF1, CD14, AQP2, MYLK3, GHSR, LOXL1, TNFRSF1A, HIPK2, SPON2, XPO1, PLN, PF4V1, CNR1, SELENOS, ALDH1A2, BCL2L1, IL18, ACTC1, STEAP2, TRAF6,
TFF3, SUV39H2, PDE4A, MMP3, KCND2, XCL1, MMP2, SLC7A11, TPR, LY6D, RAPGEF1, CYC1, BAG4, OVCA2, CD69, FAF2, CCL7, WNT5B, TK1, DGKD, RSRC1, CSF2RB, UBE2J2, CITED2, FER,
DNAAF2, HSPH1, PAK1, SLC6A11, ELOC, THBS1, STX4, PRKRA, CMA1, EPRS1, EREG, HIGD1A, ACVR1, ADPRS, SIDT2, LYST, RGCC, ADAMTS13, IDH1, SQLE, TIGAR, TWF2, SYNCRIP, OTUD5, WNT6,
IL12RB2, TWIST1, ZNF703, CXCL12, MSR1, ID1, ADAMTS12, TEK, CGAS, MAPK3, HYAL2, UBE2W, ACAA2, NFKBIA, MPV17, GAS2L1, ATP1A3, CHRNA4, ALOX15, MTUS1, PDK4, SPIDR, THBD, ACVR2A, PCK1,
YWHAZ, ITGA3, WBP2, EIF2B5, PPARG, PFKFB1, XRCC4, SARM1, THBS4, P2RY1, PPP2R1A, CEBPE, TRIM25, APOM, FGF10, MEF2A, DCPS, CRH, MLC1, CX3CR1, CIITA, CCR7, ACOD1, SLC7A8, TNMD,
SESN2, MUL1, FOXO3, GNG11, S100A14, PTGDS, VEGFA, AK2, ERCC6, AHRR, PDGFRB, MTF1, ACSBG1, PDGFRA, INPPL1, ACTA1, SFRP2, KCNQ1, PRDX6, CXCR4, OR51E2, RALB, PDE1B, FZD7, SRF,
ADAMTS7, CRHR2, MAVS, CHI3L1, SPARC, MGST2, SLC11A2, TGFBR1, CHP2, INHBA, TBC1D4, IFNA7, PLEKHA1, GPX3, FGL1, PRKAR1B, CD38, CCL3, SLC18A2, CXCL1, SCGB1A1, CRYGD, SDC2, IREB2, PPM1F,
ADAM9, CYB5A, LRRK2, RAPGEF2, TRIB1, DCC, NEFL, CPEB3, CD9, EZH2, DSG2, HDAC2, CTNNA1, GJB6, LCN8, FOSB, SLC38A9, REST, LTA, MTAP, CDK2, GYS2, EI24, CRY1, TREM2,
TRAF7, IL12RB1, MYO6, TGIF1, PARP4, CCNG1, VN1R2, CYP24A1, BRCA1, OLR1, DAGLA, ELK1, MFN2, CPB2, CSK, JUNB, TIMP4, POR, NEURL1, UGT1A9, ICAM1, CDK9, TP73, FBXO6, SLC25A13,
MAPK14, MEF2C, PTGR1, IFNA5, CENPF, PPP3CB, CFTR, NOG, GPLD1, UBE2L3, GNRHR, ALDH3B1, NLRC3, HEY1, PLSCR1, KCNH2, DSG1, KDM6B, HOXA1, MTHFR, AFF3, PLCG1, TNF, NPC1L1, MYO5A,
HBB, TGFBR3, RPS6KA2, CLK2, TSPO, REL, SOD3, GHRL, UTS2, AKAP9, MC4R, HSPA1L, KLF3, INPP5K, TNC, RPS27A, PRKDC, TFAP2B, EDEM2, PTPRM, TNFRSF1B, SFRP1, POLB, SCFD1, HIF1AN,
RAMP2, CDKN2D, IPO5, UBE2D3, PYCR1, HSD11B2, SLC30A5, LAMTOR3, PHOX2B, PPARGC1A, DCN, LIG1, TLR1, MEIS2, RETN, PFN1, ADH7, COL18A1, SLC25A36, COX4I1, VN1R1, SSTR2, WNT7B, DBH, EMD,
KCNJ8, STAT1, NPFFR2, HSPD1, DNMT3A, SLC27A1, GPRC6A, CTSS, HMOX1, ELANE, GJC2, PHC1, LHCGR, PTK7, GATA4, ERCC1, ACP5, S100A13, EGFR, MMS19, SYP, SLC2A5, HSPA6, BGLAP, CALCOCO2,
TXN, MKNK2, SLC25A33, SLC22A7, LITAF, G6PD, COL3A1, VAMP2, DRD5, HSPB3, MAFA, ATP5F1D, AOC3, JAK1, ATP7B, SNCA, CD86, EEF1A2, STK25, AOC1, OGA, APOE, RAE1, SORBS1, STC1,
SLC26A6, HTR1D, FHL2, WNT7A, PANX1, GATA5, ERP44, SOX6, DDIT3, LOX, LAMTOR4, RORA, BID, ATP6V0E1, CALCRL, PTGES, ERO1A, CYP1B1, MGARP, MCL1, RNF4, SELP, SLC1A2, AKIRIN2, PTGS2,
KLF4, MX1, MAPKAPK2, GLP2R, ANGPT2, ADRA2A, ITGA2, NFKB1, IRF1, PRKAR2B, GABRB2, SOD2, HYAL1, SERPINF1, NNMT, APOA1, PRDX5, FAS, NKX2-1, DDX41, KIT, RYR3, DRD3, CPEB1, SRD5A2,
FOXP1, C2, UBXN4, NR4A1, HRH3, RYR1, PGGT1B, IFNK, AQP10, SERPINB9, GNG13, AKT1, CRP, NDUFA13, PDCD5, NEUROD1, DAPK1, ITGB1BP1, HAS2, NCF2, SMPD1, ABL2, F12, DDIAS, CYP11A1,
DUSP6, LONP1, CHRNB2, RACK1, ATP4A, RAB35, RBM22, DNAJB4, FGB, MAP3K5, GNG8, HAAO, BLOC1S3, CXCL9, EPHA3, CCS, GPER1, CD3E, SH3BP4, RARG, PLA2G5, ANKRD1, AGXT, GAS1, FECH,
GMPS, NFKBIB, SMAD7, KCNJ10, CRHR1, NR1H4, AKR1C3, NAT8, EIF2B4, CDKN2B, PTEN, HPRT1, INMT, GNG12, OGT, CCL20, RYR2, CYP2F1, AQP9, AKR1C2, ARSA, GART, ACSL1, ATP5MC2, PTH,
NR0B2, UGT8, NCOA6, HCK, TGFA, IL4, BLM, LPIN1, DDC, ESR1, ANXA5, RFTN2, CD24, S100B, BAD, RAP2A, TXNRD1, YES1, SSTR1, TOP1, RAPGEF3, TMED10, FOXO1, AICDA, S100P,
ABCG1, PDK3, ENTPD6, IGFBP2, IL23R, HSP90B1, SEC31A, SESN3, KRAS, UGT2B4, CYBB, DHCR24, BDNF, RPTOR, COL6A2, S100A7, SOST, PML, AQP8, NOCT, NLRP1, STK16, BMP4, ADCY1, UCN,
GLRX2, TCF3, CNR2, CTSH, BNIP3, HSPA5, ABCB1, TLR3, WNT3A, CYP1A1, ME1, TREX1, DHX36, MYOCD, NR4A3, LCE1D, ALOX12, KIF14, NCOA4, ARNT2, SMPD4, SLC22A8, CYBA, HOMER1, PAX4,
TRPC6, GNAO1, BCL2, ALPL, ABCA1, EP300, WNT10A, IGFBP7, UMODL1, ADCY8, TNFSF4, TFF1, SLC1A3, MAP2K4, CXCL3, NR1H3, HSPE1, PAX9, RIPK1, PRKAR1A, PLA2G1B, PLK5, SLC22A6, FGA, HERPUD2,
ELOB, FLT4, HDAC6, FABP3, CCL19, PPARD, HMGCS1, TFAP4, SMAD2, GJA1, KCNE2, GHRHR, IL1A, COL4A1, CRIPAK, PTGFR, IRF5, WNT5A, STIM1, NOX4, JKAMP, MYD88, CD83, CXCL11, CPEB2,
VCAM1, GPD1, EPHA2, GNB2, HVCN1, GCLM, SCN1B, NSMF, STAR, VEGFC, UGT1A3, DPYSL3, LPAR1, NCOA3, SLC23A1, COL2A1, GNB3, ALB, EPHX1, KCNIP2, BRINP2, COL16A1, SLC9A1, GRIN3A, PDE3A,
TBXA2R, ENDOG, HSPA8, LUM, PPIF, HGF, AACS, ZNF277, SMAD4, ADSS1, SCX, APOC3, BCKDHB, ANXA1, ATP2B4, RBX1, FASLG, CD36, WNT11, COMT, ITIH4, GABRG3, EGR3, MME, CAT,
SLC6A4, TGFBR2, PTK2B, GNAL, TJP2, PICK1, HSPA4, ABCC4, SMAD9, SLC12A5, KAT2B, PTPRU, CRHBP, SHPK, DAPK3, IL12A, LOXL2, FASN, IL10RA, GPR55, ZPR1, TRIM56, MAS1, SYT3, SIRT1,
PTGIR, AXL, FMN2, ILDR2, PLA2G4A, RARA, RRAGB, GSTM3, EPHX2, ADM, TLE5, ISL1, TNFRSF11A, CDK1, LIPG, MSTN, PALM3, GBP5, NPTX1, KCNE1, HTR6, MT1X, ZNF16, FZD4, PRDX2,
GFPT1, FGF8, FOXA2, LIAS, UGT3A2, PRKCB, GPIHBP1, PRKCG, SLC6A1, SLC25A25, CIB1, GAD1, GSK3A, DDX21, GPR180, STRA8, IDO1, PON1, CREB1, CHAC1, KRT19, FGR, KCNK1, HTR2B, PRKAA1,
GPAM, PNP, UQCRFS1, EHD1, PF4, MAPK1, NKX2-2, AGAP3, ZNF366, FNDC1, DUOX1, ADAM8, NOS1, CD40, IFITM1, CXCL10, NR1D1, AMH, RAB12, APOA5, PDXP, VKORC1L1, PTGER2, RAP1B, PRKCA,
VPS4B, IRS2, PCNA, DVL3, TIMP1, PRDX1, CASQ2, GBP2, NPC1, VEGFB, SLC5A5, WNT1, RRAGC, PDGFB, PPM1E, TNIP2, NFIA, GOT1, LMO2, GRIK5, SIN3A, NPEPPS, SLITRK5, GNAI1, RHOQ,
GNG10, ENSA, CDC34, COQ7, LY96, COL1A2, CTR9, SLC16A1, ZC3H12A, CLU, BPHL, PPP3CA, MAPK15, USP47, DNAJB2, HNRNPA0, GLP1R, OTC, UMPS, PGF, UCP2, DLL4, ASXL1, IFNA10, DAD1,
TRPV1, IL15, SUV39H1, NET1, BCHE, BIRC2, NDOR1, TESMIN, ARHGEF2, ENG, CA3, FOXC2, TAT, WFDC1, HCAR1, IL18BP, SREBF1, RELA, PRKACG, HAT1, AANAT, ATP1A1, SSTR4, MSI1, KCNMB1,
ABCG2, SLC3A2, SGMS1, SREBF2, TRPA1, PRKCE, SLC30A4, NGF, SRP19, CHEK1, ADAM10, CXCL2, XPC, MICALL1, ZFAND6, DDX19A, MSX2, CD44, PPP2R2A, CYP11B2, SCN8A, PDX1, MAP2K1, EHD4, MAP2K7,
AHCY, HSD17B1, MYOD1, RPL3, TNNC1, GRIN1, TUBA1B, ASS1, IL6, OSR1, PIAS3, MPO, MGMT, GABRB3, SELPLG, ROBO2, CFL1, CA9, SRP68, EMX1, CAV1, PTGDR, JAG1, FLT1, PFKL,
PRKN, PEA15, GNAI2, PRDX3, NDUFA10, CAMK2D, HTR2A, HTR5A, TESC, SLC2A4, TCF7L2, CRYAB, CSF3, ALG2, AHR, CARD9, MAPKAPK3, UGT2B7, NPFF, ABR, RAP1A, SIRT2, NR4A2, GABRA1, CNGA3,
DHH, GOT2, CASP8, IRAK1, IL6ST, MMP14, IFNW1, TLR6, D2HGDH, PAX2, PRNP, AKT2, RAB6C, SRRT, TCF7, SP100, JAK2, DKK1, DLX5, SLC34A2, SMAD6, LHX1, SOX30, PDGFA, SETX,
RBMX, ADD1, ATG5, HRH1, NUB1, CASP9, SOCS2, SYT1, DHRS2, PMS1, ACVR1C, CUTA, SST, PRLH, ADRB3, DNAJA1, SYK, DDOST, PDE3B, RMI1, KYNU, ACADS, NCKAP1L, PDPK1, ZC3H8,
KLF5, SLC6A2, CDC73, JAK3, HAS1, TRPM2, GDAP2, NOTCH1, PRKD1, KPNA4, PARP1, LONP2, GNG3, ASAH1, CYP26B1, TLR5, ADNP2, SELL, H2AZ1, SELE, SLC31A1, STK24, IGBP1, PELI1, PPARA,
TBL2, HCRTR2, HCN1, HIF3A, PLSCR4, KCNMB2, EPAS1, CIDEA, SLC34A1, RIPK2, IL17A, AVPR1B, TAC1, SERPINA1, CALB1, KRT13, STT3B, UCN2, LAMTOR2, HNF4A, MAP2, ADA, ATOX1, HP, UGT2A3,
SLIT3, VHL, PPP1R1B, JUP, JUND, PDE4B, SRP14, PKD2, KCNK3, CALCR, NRP1, TRPM6, DRD2, PLK1, S100A9, TLR9, PDK2, LRP5, DIAPH1, HSPA4L, ATP4B, RXRA, HHEX, CYP27B1, G6PC1,
APEX1
